vacuole organization
Schizosaccharomyces pombe, Gene Ontology annotations

A process that is carried out at the cellular level which results in the assembly, arrangement of constituent parts, or disassembly of a vacuole.

Identifier: GO:0007033
Synonyms: vacuole organisation
Parent terms: is a organelle organization
Child terms with annotated genes: vacuole fusion (16); autophagosome organization (29)
Aspect: biological process
Evidence codes: IBA biological aspect of ancestor; IEA electronic annotation; IGI genetic interaction; IMP mutant phenotype

Genes annotated directly (6):
- vps16 (HOPS complex subunit Vps16): involved in, IEA
- ypt4 (GTPase Ypt4): involved in, IMP PMID:28944093
- atg8 (autophagy-associated protein Atg8): involved in, IMP PMID:30451685
- lvs1 (beige protein 1): involved in, IGI with ypt4 PMID:28944093; IBA
- vps1 (dynamin family protein Vps1): involved in, IEA
- hfl1 (transporter Hfl1): involved in, IMP PMID:30451685

Genes annotated directly: involved in, IBA (5):
pep3, vps4, fab1, SPOM_SPAC16A10.03C, vps11

Further genes annotated to more specific terms (40):
vps33, atg7, atg1803, atg12, ryh1, hva22, ykt6, myo52, pfa5, phb1, atg101, sec17, atg1801, vac8, fsv1, atg43, vps41, atg9, atg11, epr1, pfa3, atg17, atg1802, atg1, vam6,
ypt1, ypt7, vsl1, atg10, emc6, pbi2, atg6, phb2, atg5, atg4, atg2, atg13, atg3, atg14, pik3
